Organism: Macaca mulatta
Source: Gene Ontology annotations
Aspect: biological process
Evidence codes: IEA electronic annotation

Genes annotated directly: involved in, IEA (4):
- CPT1B (carnitine palmitoyltransferase 1B)
- DCT (dopachrome tautomerase)
- OPN3 (opsin 3)
- TYR (tyrosinase)

GO term: response to blue light
Any process that results in a change in state or activity of a cell or an organism (in terms of movement, secretion, enzyme production, gene expression, etc.) as a result of a blue light stimulus. Blue light is electromagnetic radiation with a wavelength of between 440 and 500nm.
Identifier: GO:0009637
Synonyms: blue light response; blue-light response; response to blue light stimulus
Parent terms: is a response to light stimulus
